Phenotype: Bilateral vestibular schwannoma
Species: Homo sapiens
Database: Human Phenotype Ontology gene annotations
Description: A bilateral vestibular schwannoma (acoustic neurinoma).
Identifier: HP:0009589
Synonyms: Bilateral acoustic neuromas
Parent terms: is a Vestibular schwannoma

Genes with this phenotype in their diseases (4):
- LZTR1 (leucine zipper like post translational regulator 1): Full schwannomatosis (ORPHA:93921)
- SMARCB1 (SWI/SNF related BAF chromatin remodeling complex subunit B1): Full schwannomatosis (ORPHA:93921)
- COQ6 (coenzyme Q6, monooxygenase): Full schwannomatosis (ORPHA:93921)
- NF2 (NF2, moesin-ezrin-radixin like (MERLIN) tumor suppressor): Full schwannomatosis (ORPHA:93921); Full NF2-related schwannomatosis (ORPHA:637, frequent); NF2-related schwannomatosis (OMIM:101000, 43/48)
